# GOMF_LIPASE_INHIBITOR_ACTIVITY

Organism: Mus musculus
Source: MSigDB 2026.2.Mm, GO molecular function

lipase inhibitor activity

Members (15):
- Angptl3 (angiopoietin-like 3)
- Angptl4 (angiopoietin-like 4)
- Anxa1 (annexin A1)
- Anxa2 (annexin A2)
- Anxa3 (annexin A3)
- Anxa8 (annexin A8)
- Apoa1 (apolipoprotein A-I)
- Apoa2 (apolipoprotein A-II)
- Apoc1 (apolipoprotein C-I)
- Apoc2 (apolipoprotein C2)
- Apoc3 (apolipoprotein C-III)
- Faf2 (Fas associated factor family member 2)
- Pinlyp (phospholipase A2 inhibitor and LY6/PLAUR domain containing)
- Ppt1 (palmitoyl-protein thioesterase 1)
- Snap91 (synaptosomal-associated protein 91)

Exact source: GO:0055102
